# mono-ADP-D-ribose binding

Organism: Macaca mulatta
Source: Gene Ontology annotations
Aspect: molecular function
Evidence codes: IEA electronic annotation

Binding to monomeric ADP-D-ribose, an ADP-aldose having ribose as the aldose fragment.

Genes annotated directly (1):
- TRPM2 (transient receptor potential cation channel subfamily M member 2): enables, IEA

Identifier: GO:0072571
Synonyms: mADPr binding
Parent terms: is a ADP-D-ribose binding
